Set: Primary immune deficiency disorder
Species: Homo sapiens
Database: Enrichr library DisGeNET
Set type: genes associated with a disease
Resource: https://www.disgenet.org

Genes (80):
STAT3 USO1 STX11 SEC14L2 CD40LG SH2D1A PIK3R1 BTK HLA-C MST1 XIAP JAK3 IKBKG FCER2 IL23R CARD11 TLR4 CORO1A LRBA IL17D PIK3CD IL21R TFRC PGM3 CXCR4
MAP4K4 UNG RAG2 STAT1 MYDGF FOXP3 ELANE FLNB NXF1 IL7R SP110 TRBV20OR9-2 ADA PHEX LTBR NFAT5 ITGB2 CARD9 TYK2 NT5E MTA2 MRTFA DOCK8 RAG1 MYD88
TPP2 CYBA PRF1 IFNGR2 CSF3R DECR1 NFKB2 AICDA MAP3K14 PRKDC PNP LAD1 IL1A SOAT1 ICOS CYBB RAB27A IL27 IRAK4 LIG4 MAGT1 IL1B WAS CD19 STXBP2
CD40 IL2RG UNC13D CCNO IFNGR1
